Organism: Homo sapiens
Source: Enrichr library Rare Diseases GeneRIF ARCHS4 Predictions
Set type: genes associated with a disease
Resource: https://www.ncbi.nlm.nih.gov/gene/about-generif

Genes (200):
ABCB5, ALG8, ALX1, AMOTL1, ANLN, ANXA5, ARHGAP11A, ASPM, ATAD2, BACE2, BCAN, BCHE, BIRC5, BIRC7, BUB1B, C10orf90, CABLES1, CANX, CAPRIN1, CBX5, CCNB1, CCT3, CCT5, CCT6A, CDH19,
CDK2, CENPF, CEP57, CHD4, CKAP2, CKAP5, COL9A3, CRTAP, CSPG4, CTNNA1, CTNNB1, DCT, DDB1, DEPDC1, DHX9, DYNC2H1, EDNRB, EIF3A, EIF4B, ETV5, EXOC3, FAM167B, FANCI, FARP2, FGD1,
FMN1, FOXM1, FRG2DP, G3BP1, GAPDHS, GAS2L3, GLO1, GPR143, GPR161, GSTP1, GTF2I, HAUS6, HEATR1, HMCN1, HMG20B, HNRNPA1, HNRNPA2B1, HNRNPA3, HNRNPC, HNRNPK, HNRNPU, HPS4, HSPA9, HSPD1, HUWE1,
IARS2, ICE1, IGSF3, ILF3, INCENP, IPO5, IPO7, IQGAP3, ITPRID2, KCTD15, KIF11, KIF14, KIF20A, KIF23, KIF2C, KIF4A, KIFC1, LDHB, LRPPRC, LRRC58, LZTS1, MCC, MCM3, MCM4, MELK,
MFSD12, MITF, MKI67, MLANA, MMP17, MSI2, MTMR2, MYO10, MYO5A, NARS2, NAV2, NCAPD2, NCAPG, NCAPG2, NEMP1, NQO1, NSD2, NUF2, NUP155, NUP205, NUSAP1, OCA2, PAICS, PARP1, PAX3,
PBK, PHACTR1, PIR, PLCG1, PLOD3, PMEL, POLA1, PPIA, PPP6R3, PRC1, PRKDC, PRPF8, PTGFRN, PTPN11, PTPRU, RAB38, RACGAP1, RAD21, RBBP7, RCN1, ROPN1, ROPN1B, RRM1, RRP1B, RXRG,
SEPTIN2, SERBP1, SF3B3, SH3PXD2B, SKA3, SLC16A6, SLC18B1, SLC1A4, SLC24A5, SLC25A5, SLC45A2, SLC5A4, SMAD5, SMC1A, SMC4, SOX10, SPAG5, SRSF1, SSRP1, ST13, ST3GAL4, SUPT16H, SYNCRIP, TANC1, TBC1D16,
TBC1D7, TCF12, TEAD1, TEKTIP1, TFAP2A, TMPO, TOP2A, TOPBP1, TPX2, TRIM51, TRPM1, TTYH3, TWF1, TYR, TYRP1, UBA2, UCN2, USP22, VAT1, WDR3, XPO1, XPOT, XRCC5, ZNF664, ZNF704

Set: Waardenburg syndrome
